# SH3BP1

Organism: Homo sapiens
Source: miEAA, miRTarBase mature

microRNAs (31):
- hsa-miR-1249-5p
- hsa-miR-1321
- hsa-miR-1343-5p
- hsa-miR-149-3p
- hsa-miR-218-5p
- hsa-miR-26b-5p
- hsa-miR-3150a-3p
- hsa-miR-3175
- hsa-miR-335-5p
- hsa-miR-342-5p
- hsa-miR-4510
- hsa-miR-4664-5p
- hsa-miR-4728-5p
- hsa-miR-4739
- hsa-miR-4756-5p
- hsa-miR-491-5p
- hsa-miR-6127
- hsa-miR-6129
- hsa-miR-6130
- hsa-miR-6133
- hsa-miR-6732-5p
- hsa-miR-6752-5p
- hsa-miR-6763-5p
- hsa-miR-6785-5p
- hsa-miR-6797-5p
- hsa-miR-6825-5p
- hsa-miR-6842-5p
- hsa-miR-6883-5p
- hsa-miR-7110-5p
- hsa-miR-92a-2-5p
- hsa-miR-939-5p
